Organism: Caenorhabditis elegans
Source: WormEnrichr library GO Biological Process AutoRIF
Set type: genes linked to the term through PubMed papers that mention both

Genes (44):
- ceh-2 (Homeobox protein ceh-2)
- ceh-22 (Homeobox domain-containing protein;Homeobox protein ceh-22)
- ceh-36 (Homeobox protein ceh-36)
- cog-1 (Homeobox domain-containing protein)
- cyb-3 (G2/mitotic-specific cyclin-B3)
- daf-12 (Nuclear hormone receptor HR3;Nuclear hormone receptor family member daf-12)
- dsl-3 (Delta-like protein)
- egl-18 (Putative transcription factor egl-18)
- egl-38 (Paired box protein 5 homolog)
- egl-43 (Zinc finger protein egl-43)
- elt-6 (Transcription factor elt-6)
- fem-3 (Sex-determination protein fem-3)
- fos-1 (Transcription factor fos-1)
- fozi-1 (Formin-homology and zinc finger domains protein 1)
- ges-1 (Gut esterase 1)
- hbl-1 (C2H2-type domain-containing protein;Hunchback-like protein)
- hlh-14 (Helix-loop-helix protein 14)
- hlh-17 (Helix-loop-helix protein 17)
- let-60 (Ras protein let-60)
- lim-6 (LIM/homeobox protein lim-6)
- lin-11 (Protein lin-11)
- lin-12 (lin-12/Notch intracellular domain)
- lin-39 (Homeobox protein lin-39)
- lin-42 (PAS domain-containing protein;Period protein homolog lin-42)
- lin-46 (MoeA N-terminal and linker domain-containing protein)
- mec-2 (Band 7 domain-containing protein;Mechanosensory protein 2)
- mec-3 (Mechanosensory protein 3)
- myo-2 (Myosin-2)
- nhr-67 (Nuclear hormone receptor family member nhr-67)
- oct-1 (Organic cation transporter 1)
- pax-2 (Paired box protein 2 homolog)
- pax-3 (Paired box protein 3 homolog)
- pha-4 (Defective pharyngeal development protein 4)
- pop-1 (Protein pop-1)
- puf-8 (PUM-HD domain-containing protein)
- rib-1 (Exostosin-1 homolog)
- rib-2 (Exostosin-like-3 homolog)
- sel-7 (Putative transcription factor sel-7)
- sem-2 (Transcription factor sem-2)
- sem-4 (Spalt-like protein sem-4)
- tra-2 (Sex-determining transformer protein 2)
- unc-30 (Homeobox domain-containing protein;Homeobox protein unc-30)
- unc-86 (Transcription factor unc-86)
- zen-4 (Kinesin-like protein)

Gene set: regulation of cell morphogenesis involved in differentiation (GO:0010769)
